Gene list: apraxia
Species: Homo sapiens
Database: Harmonizome dataset GeneRIF Biological Term Annotations
Description: An agnosia that is a loss of the ability to map out physical actions in order to repeat them in functional activities. (Human Disease Ontology, DOID_0060135)
Set type: biological term
Association: gene-biological term associations from literature-supported statements describing functions of genes
Measurement: association by literature curation

Genes (8):
- SLC6A8 (solute carrier family 6 member 8)
- ARX (aristaless related homeobox)
- NPHP1 (nephrocystin 1)
- MRE11 (MRE11 double strand break repair nuclease)
- APOE (apolipoprotein E)
- APTX (aprataxin)
- POLG (DNA polymerase gamma, catalytic subunit)
- SETX (senataxin)
